Disease: Colpocephaly
Species: Homo sapiens
Database: DisGeNET, all sources
UMLS: C0431384
Class: Congenital Abnormality

Score 0.1 to 0.3 (17):
COX7B, HCCS, PEX10, MPDZ, KIAA0586, KAT6B, ANKRD11, TUBA8, NDUFB11, NCAPG2, FANCI, ERMARD, ARID1B, CSPP1, TICRR, ARSI, KIF7
